Organism: Rattus norvegicus
Source: Alliance of Genome Resources disease annotations
Evidence codes: IEA electronic annotation

Associated genes (2):
- Huwe1 (HECT, UBA and WWE domain containing E3 ubiquitin protein ligase 1): implicated via orthology, IEA based on TOM1 (Sce)
- Syn1 (synapsin I): implicated via orthology, IEA based on SYN1 (Hsa)

Disease: non-syndromic X-linked intellectual disability 50
A non-syndromic X-linked intellectual disability characterized by moderate intellectual disability that has material basis in mutation in a region on chromosome Xp11.3-p11.21.
Identifier: DOID:0112029
Synonyms: INTELLECTUAL DISABILITY, X-LINKED 50; MRX50; XLID50; X-linked intellectual developmental disorder 50; X-linked mental retardation 50
Parent terms: is a non-syndromic X-linked intellectual disability
